regulation of synaptic plasticity by receptor localization to synapse
Mus musculus, Gene Ontology annotations

Any process that modulates synaptic plasticity, the ability of synapses to change as circumstances require, via receptor localization to the synapse, the junction between a nerve fiber of one neuron and another neuron or muscle fiber or glial cell. Processes may include receptor transport to, and/or maintenance at, the synapse.

Identifier: GO:1900383
Synonyms: regulation of synaptic plasticity by receptor localisation to synapse
Parent terms: is a receptor localization to synapse
Aspect: biological process
Evidence codes: IBA biological aspect of ancestor; IMP mutant phenotype

Genes annotated directly (1):
- Anks1b (ankyrin repeat and sterile alpha motif domain containing 1B): acts upstream of or within, IMP PMID:26085624 | involved in, IBA
